Curated Gene Ontology annotations of one organism
Evidence codes: EXP inferred from experiment

cellobiose epimerase activity (molecular function, GO:0047736)
- ce-ne1 (Cellobiose 2-epimerase): enables, EXP PMID:18392616; enables, EXP PMID:17612504

Organism: Hominimerdicola alba
